Gene set: Golgi trans cisterna (GO:0000138)
Species: Caenorhabditis elegans
Database: WormEnrichr library Coexpression Predicted GO Cellular Component 2018
Set type: genes predicted for the term from their co-expression with genes already linked to it

Genes (178):
abts-3, twk-39, pmk-2, hda-4, ceh-17, unc-103, tsp-6, mec-4, klp-4, ptp-1, K11H12.9, F47G4.4, trp-2, pef-1, gar-1, tmc-1, cgef-1, glc-3, rab-3, npr-18, cfi-1, lgc-39, ftt-2, syd-2, cmk-1,
cwp-5, ncx-4, npr-27, lgc-58, sta-1, dpy-27, daf-3, avr-14, rig-3, sax-3, twk-7, ldb-1, unc-79, gpa-2, unc-86, gar-3, mgl-2, magi-1, epn-1, amt-3, gpa-7, ceh-20, dop-1, sup-12, egl-3,
jac-1, zfp-1, lgg-2, somi-1, lgc-46, unc-17, unc-1, lad-2, dop-5, saeg-2, unc-77, glr-1, K09E9.4, daf-19, egl-21, vab-3, sulp-1, ubc-17, trp-1, unc-51, unc-25, mgl-3, unc-64, nlg-1, lin-14,
egl-30, mig-2, odr-10, ins-1, gar-2, ubc-21, camt-1, his-71, ckk-1, dop-3, pha-4, nsf-1, che-3, pcdr-1, myrf-2, cal-4, vab-15, ndx-1, unc-6, lron-14, trk-1, sem-4, unc-31, sup-37, exc-7,
hlb-1, dop-6, tba-5, tax-6, seb-3, sol-1, bam-2, lgc-56, mec-8, klc-2, cha-1, dgk-1, lgc-57, dyc-1, jnk-1, unc-119, che-12, sma-9, nhr-6, ptl-1, cho-1, ceh-24, egl-2, svh-5, unc-18,
zag-1, ptrn-1, gnrr-4, ttx-1, jmjd-3.1, unc-10, clh-2, kin-2, klu-1, sng-1, lev-10, unc-104, apl-1, hlh-30, unc-73, ssu-1, alr-1, dop-2, tyra-3, dsh-1, unc-80, C35D10.12, ctbp-1, mpz-1, apa-2,
mapk-15, ida-1, syg-1, twk-17, pmk-3, acr-19, ben-1, pag-3, daf-5, hpk-1, gid-2, qui-1, unc-108, C09G1.4, gpa-3, plx-2, B0198.3, sad-1, cdk-14, zfh-2, npr-16, ceh-14, hif-1, npr-3, dct-1,
syg-2, dyn-1, tbc-16
